Organism: Caenorhabditis elegans
Source: Gene Ontology annotations
Aspect: biological process
Evidence codes: IEA electronic annotation

Genes annotated directly (1):
- hmgr-1: involved in, IEA

Further genes annotated to more specific terms (8):
Y71H2AM.6, pnk-1, Y65B4A.8, pnk-4, T05G5.5, ppcd-1, ndx-3, ndx-8

GO term: coenzyme A metabolic process
The chemical reactions and pathways involving coenzyme A, 3'-phosphoadenosine-(5')diphospho(4')pantatheine, an acyl carrier in many acylation and acyl-transfer reactions in which the intermediate is a thiol ester.
Identifier: GO:0015936
Synonyms: CoA metabolism; coenzyme A metabolism
Parent terms: is a nucleoside phosphate metabolic process; is a sulfur compound metabolic process; is a purine-containing compound metabolic process
Child terms with annotated genes: coenzyme A biosynthetic process (6); coenzyme A catabolic process (2)
